Organism: Homo sapiens
Source: Harmonizome dataset HMDB Metabolites of Enzymes
Set type: metabolite
Association: protein-metabolite associations by manual literature curation
Measurement: association by literature curation

Genes (34):
LIPA CEL LPL APOA4 DGAT1 PLB1 PNPLA4 CD36 MOGAT3 MOGAT1 APOC3 APOA1 CPT1B APOA5 MGLL LIPF LIPG APOB CES1 PNPLA3 P4HB DGAT2 SLC27A1 LIPE PNLIP
CPT1A MTTP CETP MOGAT2 PNLIPRP1 PNLIPRP2 LIPC APOE CPT2

Gene set: TG(15:0/18:4(6Z,9Z,12Z,15Z)/o-18:0)
Link: http://www.hmdb.ca/metabolites/HMDB43684
